arachidonate secretion
Homo sapiens, Gene Ontology annotations

The controlled release of arachidonic acid from a cell or a tissue.

Identifier: GO:0050482
Synonyms: arachidonic acid secretion
Parent terms: is a icosanoid secretion; is a arachidonate transport
Aspect: biological process
Evidence codes: IDA direct assay; IEA electronic annotation; TAS traceable author statement

Genes annotated directly (8):
- DRD4 (dopamine receptor D4): involved in, IDA PMID:7512953
- DRD2 (dopamine receptor D2): involved in, IDA PMID:8301582
- NMUR2 (neuromedin U receptor 2): involved in, IDA PMID:10887190
- PNPLA8 (patatin like domain 8, phospholipase A2): involved in, IDA PMID:10833412; IDA PMID:15695510
- BDKRB2 (bradykinin receptor B2): involved in, IDA PMID:17077303
- DRD3 (dopamine receptor D3): involved in, IDA PMID:8301582
- PLA2G1B (phospholipase A2 group IB): involved in, TAS PMID:12423354; IEA
- ACE (angiotensin I converting enzyme): involved in, IDA PMID:17077303

Genes annotated directly: involved in, IEA (14):
- PLA2G2F (phospholipase A2 group IIF)
- PLA2G5 (phospholipase A2 group V)
- PLA2G10 (phospholipase A2 group X)
- PLA2G4A (phospholipase A2 group IVA)
- NMB (neuromedin B)
- PROCA1 (protein interacting with cyclin A1)
- PLA2G12A (phospholipase A2 group XIIA)
- PLA2G2E (phospholipase A2 group IIE)
- PLA2G3 (phospholipase A2 group III)
- PLA2G2C (phospholipase A2 group IIC)
- PLA2G2A (phospholipase A2 group IIA)
- PLA2G2D (phospholipase A2 group IID)
- OC90 (otoconin 90)
- PLA2G12B (phospholipase A2 group XIIB)
